Organism: Danio rerio
Source: FishEnrichr library GO Biological Process 2018
Set type: genes annotated to a Gene Ontology biological process

Genes (10):
adad1 adad2 adar adarb1a adarb1b adarb2 aicda apobec2a apobec2b mettl3

Gene list: base conversion or substitution editing (GO:0016553)
